Organism: Homo sapiens
Source: miEAA, miRTarBase mature

microRNAs (1):
- hsa-miR-335-5p

microRNA set: ZNF821
